Organism: Homo sapiens
Source: Harmonizome dataset GDSC Cell Line Gene Expression Profiles
Set type: cell line
Association: gene-cell line associations by differential expression of gene across cell lines
Measurement: gene expression by microarray

High expression (502):
BCS1L TBL2 NDUFA6 DDT RAE1 ALOX15B NHERF2 ABHD11 AURKA SLC25A10 MVK TRIP13 CAPZB PPP1R3D CSTF1 BMP7 RPP40 AKR7A2 NDUFS6 EBAG9 CABP2 GTF3C1 SYCP2 TAF11 PTTG2
RBMY2FP YIPF1 TIGD6 ATAD3A VAPB MEPCE ATP5MF MTOR ZP2 ZBTB7C ATP5F1E RFC2 SRM SPDEF NOC2L LEP IMPDH1 SLC22A2 INSRR PES1 NELFCD TAB1 TRIM3 LSM4 SPTBN2
ARFIP2 PEX10 MTMR12 CFHR5 CMTM8 NDUFA1 IFT140 ZNF174 TTLL12 FGFR4 POLR3B CIAPIN1 MRPL12 SRA1 NSUN5P1 FRAT1 SLC25A1 HDLBP CENPS GNB2 XRCC6 RER1 GPR75 CRYBB1 NRAP
CHRND DHTKD1 OR7E37P LIN7C KIF4A NSUN5P2 CYP4B1 MFN2 PUS7 HRH2 CYP20A1 AP1B1 SIGLEC8 HDHD5 STARD7 AKR7A3 LOC440792 POP7 EI24 PRKCG EFHD1 IFNA8 CASZ1 SCGB2A2 POLA2
COX8A LILRA5 SCGB1D2 DUS1L CELA2A GP9 MCAT NSUN5 DOP1B DUSP7 PA2G4 ACOXL TGFB3 EFCC1 HPR ABCB6 PDE6C CLN6 E4F1 TIMM13 ZBTB7B H3C3 METTL13 PRO2964 CEACAM3
IQCC STX16 SF3B5 PITPNM3 GCNT2 KSR1 PMS2P1 KCNJ1 NDUFB7 DENR GUK1 MRPS33 AKT1 SNRPD3 DCXR CXCR6 CSN2 NDUFA7 EPB41 TTTY1 PEX26 COX6C NDUFS7 AGXT ORC5
POLR1G RAB22A PKDREJ FGF23 SLC27A5 ENDOG EPN3 SRD5A1 EPB41L4A ELL IGLJ3 ALKBH4 SPATA1 TK1 BANF1 ASB8 SQLE IFNA1 TIMM10 GFRA4 NCR1 SLC25A13 GSR NDUFB3 OR7A10
AKAP9 CORT RBM14 PRRX2 POM121 WNT6 IL25 TELO2 BPHL MTHFD1 GCAT ZNF442 HOXC6 CACNA1S NSDHL PTCD1 TMED2 CDC6 GLRX5 MRPS18B APOOL ACE MRPS34 PPAN ASNSD1
DDX28 CDH20 TRPC5 NDUFB2 GSTZ1 DOT1L OR2J2 H2AC15 HOXC10 SAMD4B NDUFV1 IFNA6 GRM6 DNPEP POLR2E ACHE ARF5 ATP5MC1 GPC5 FZD9 SULT1A3 TIMM8B FRAT2 HOXC4 ZG16
PAPOLA PWWP2A ZNF76 IMPG1 VWA1 CORO1B ACADSB PYCR1 ASCC2 CNGB3 MTHFR DSPP PPT1 SETD3 PRLR MRPL57 RABIF ZNF142 SLC22A13 ATP4A NXPE4 HCRTR1 GATC NADK VDAC3
DOC2B GMPPB VPS50 PSMD5 RRP1 HOXC8 CSHL1 COX7B AGMAT H2AC13 GSPT1 FOXL1 COX6B1 KRT2 DUS2 PEBP1 NPR3 PRMT8 PMF1 PMS2P3 NABP2 PGR PRDM8 BUD23 AQP4
PRODH DCTPP1 MCM7 APOBEC3F MSI1 MB INS RAB1B TRERF1 SHH NHP2 DBF4 GABRQ SGSM3 PPIL2 PPFIA3 AP2S1 NUBP2 HAMP TBCCD1 CYP51A1 SNRNP200 PPP1R2C SLC9A3 NFIX
MRPS18A MMACHC RPS6KB2 TPD52 TEX11 FBXO9 H2BC11 HMBS GOT2 HOXC11 GINS4 INTS11 ANKRD2 PRM2 LCT CYB561 TFRC OLFML3 TMEM62 CRYM CABP1 SEC16A LECT2 CHRNA4 NMUR1
HTR5A OTC HPGD MTRR ALDH3B2 HEMK2 GLRA1 KCNQ4 CINP PSMD3 SAA3P HIBCH NUP205 GFI1B KLF8 MYH13 SRPRB ST7L ADAM7 AGO1 IL5 SECTM1 CRCP CCL21 TFAP4
HHCM KHDRBS2 PDCD2 FOXD3 DIO1 IPO4 UQCR10 MDC1 PCMT1 NDUFA5 TBC1D10B CHRM4 COMP EDN2 TIMM17A EDDM3A EIF3K LBX1 PYY KIAA0319L POR NPPC FIS1 RUSC1 TUFM
PRDM12 ELF5 COMT MBL1P MYF5 ZSCAN5A PCDHB17P MTARC2 LRP3 OR2F1 RPUSD2 MLST8 BRINP3 RBM48 COPS6 PKMYT1 MRS2 BRD9 ALOXE3 SNCB DPM1 PPEF2 TIMELESS VSX1 GCN1
NAT10 GINS2 NAGA NOP16 SLC29A2 OSBP2 KAZALD1 HSPD1 THAP7 ACY1 SMPD2 THOP1 LDHC NDUFS8 CTNNBIP1 ARHGAP10 SLC26A3 SNTG1 GSTM3 VPS33A ID2B PRRG2 PPP1CA ALG12 NCDN
SULT2A1 RAPSN BICRAL KCNE1 RASA3 CLMN SLC25A11 ADRB1 APOA4 COMMD9 GYG1 DLD MTA2 GCGR LYVE1 GAS2L1 MAP1LC3C NEU3 AIFM1 TIAM2 CLSPN UQCRFS1 PHKG2 RIBC2 ENTPD5
MEA1 HSD17B8 TRIAP1 ALDOB FASN ZNF208 DNASE1 NANS TSKS LILRB5 AFG3L2 FOXM1 ARSD CCDC86 NPDC1 CCHCR1 CD101 ALG8 CRTAC1 MED25 LOC257152 PITX1 POMT1 ACO2 TEX264
PRDM9 SPOCK3 ATP5F1B MTCH2 MED24 MRPL40 RAD9A TCL6 ALDH4A1 DNAJC11 RABGGTA CPT2 UBL4A MMUT SYT5 SOSTDC1 CLDN14 USP5 PON3 SMR3A RHO HSPBP1 SCGB2A1 YWHAZ RFXAP
ATP5ME PRDX2

Low expression (229):
RTN4, SLC41A3, DCTD, ZDHHC4, MTMR2, TSPAN31, CGRRF1, KDM3A, USP34, DNAJB4, ENTPD4, DZIP3, CLK3, HLA-A, VEZF1, CHMP4A, PDP1, MOSPD2, ITPRID2, KHNYN, SLC23A2, CEP131, ACAT2, MORC3, PIGB,
MMD, GMCL1, CYP2C9, CLASP1, EDEM2, DGUOK, DYNLRB1, AKAP11, NPEPPS, HMGN4, ACO1, SPAG9, NSUN3, TSPAN3, TTBK2, ITSN2, CEP162, NPM3, PIP5K1A, ASXL1, CEP68, CRYZ, CDK5RAP3, POLR3F, PFKP,
QTMAN, IFNGR2, ZNF22, DPYSL2, LONRF1, PELI1, MTAP, OSBPL9, ARIH1, RAP2A, TYW2, ENO2, FZD7, SH2B3, ST6GALNAC4, SLC26A2, PML, ATXN10, MSRA, DDB2, SDCBP, KAT2B, ASAP1-IT1, PORCN, MMS19,
LRRC42, TANK, DDX5, EIF1B, PBX3, BNIP3L, AGO3, CEP170, TRIM23, CHMP5, VOPP1, INPP1, EXOC1, PDK2, SERTAD2, EXTL3, HMG20A, PIM1, DRC8, AKAP10, SS18L1, ACTR8, RPGR, BLZF1, GSTO1,
FNBP4, GNAI2, KDM4A, IRS2, ETV5, METTL4, ANP32E, KCTD9, HLA-G, CYP1A2, HMBOX1, WDR6, RNF24, TRIP4, PARP16, SALL2, DEGS1, EPC1, EML3, ARMCX3, ERCC3, IL1B, ZBTB20, FADS3, ZNF473,
GLS, SCCPDH, TRIP10, CCNG2, DPP8, LEPR, SUPT7L, STAT2, CCT6B, SNX1, SERINC3, LRRFIP2, IGF2BP3, LRRC20, BBC3, SDF2, HLA-B, PAM, DNAJC4, DHRS7, RBM39, FTL, UNC119, FYN, TGDS,
PARP4, COMMD8, MBD5, PAQR3, DCTN6, RASA1, KIDINS220, PPP1R15A, GPX1, JMJD1C, FBXO38, NEB, NCK2, PLSCR1, DNMBP, BCAS3, HHEX, UXS1, MAP3K14, RNF19B, HERC4, MATN1, KRABD4, FIG4, LIMD1,
RGS14, CCR9, CD34, ATP11B, IDS, L3MBTL1, SLC25A28, HEXA, FEM1B, CNP, PSMA7, CCNH, MGAT2, WSB1, SNIP1, BTG2, ZC3H11A, APOL2, MTCL1, BTN3A1, UBE2E3, HLA-C, MCL1, USP11, FBXL12,
UNC50, PIAS1, EML4, RCN1, PVT1, LTBP2, TGFB1, BBS9, UPF3A, KBTBD2, E2F5, SEC61G, DENND4A, PIGC, PAPPA2, CCNJ, HDAC5, CTSK, MEF2A, MAP4K4, C2CD5, MBD1, NAGK, AACS, RP2,
TBC1D19, SLC17A5, TRAPPC2, WAS

Set: EVSA-T
